Organism: Homo sapiens
Source: TransmiR v3, ChIP-seq

Level 1: binding at a predicted promoter (10):
- hsa-mir-12136
- hsa-mir-1302-10
- hsa-mir-153-1
- hsa-mir-4691
- hsa-mir-4793
- hsa-mir-486-1
- hsa-mir-6859-2
- hsa-mir-7-3
- hsa-mir-7113
- hsa-mir-7161

Level 2: binding at a promoter supported by high-throughput data (6):
- hsa-mir-1253
- hsa-mir-1914
- hsa-mir-4485
- hsa-mir-5001
- hsa-mir-647
- hsa-mir-6859-3

Transcription factor: ZNF124 (zinc finger protein 124)
